Xkr6
Mus musculus, miEAA, miRTarBase mature

microRNAs (2):
- mmu-miR-223-3p
- mmu-miR-136-5p
